Structure: pericardial region
Species: Danio rerio
Database: Alliance of Genome Resources curated wild-type expression
Description: An anatomical cluster composed of the heart and associated structures.
Identifier: ZFA:0007115
Parent terms: is a anatomical cluster
Child terms with annotated genes: pericardium (15); heart (2120); primitive heart tube (159); heart tube (367); pericardial cavity (1)
Aspect: zebrafish anatomy
Further genes annotated only to more specific terms: 2234

Genes expressed here (1):
- pdcd11 (programmed cell death 11): (Pharyngula:Prim-15, RNA in situ) PMID:32709934; (Segmentation:5-9 somites, RNA in situ) PMID:32709934; 1 more
